# HBE_cell

Organism: Homo sapiens
Source: Enrichr library Jensen TISSUES
Set type: genes or proteins expressed in a tissue or cell type
Resource: http://tissues.jensenlab.org/

Genes (11):
ARCN1 UBA7 TRIM7 HSA-LET-7A-2-3P CMYA5 HSA-LET-7B-3P TRIM66 TOB1 TRIM16L TRIM14 TRIM4
